# thick retina inner nuclear layer

Organism: Mus musculus
Source: Mouse Genome Informatics, Mammalian Phenotype annotations of single-gene genotypes

increased thickness of the retinal layer that contains the cell bodies of bipolar, horizontal, and amacrine cells

Genes whose perturbation gives this phenotype (1):
- Prph2 (peripherin 2): Prph2<em1Sal>/Prph2<em1Sal> PMID:37914688

Identifier: MP:0020724
Synonyms: increased retina inner nuclear layer thickness; increased retinal INL thickness; increased retinal inner nuclear layer thickness; thick retinal inner nuclear layer
Parent terms: is a abnormal retina inner nuclear layer thickness
